UDP-N-acetylglucosamine transferase complex
Rattus norvegicus, Gene Ontology annotations

A multienzyme, heterooligomeric complex involved in dolichyl-linked oligosaccharide synthesis. In yeast the complex is composed of Alg7p, which catalyzes the first step (GlcNAc1-PP-Dol from dolichol-phosphate and UDP-GlcNAc), and Alg13p plus Alg14p, the catalytic and anchoring subunits respectively, which together catalyze the second step (GlcNAc2-PP-dolichol from GlcNAc1-PP-Dol and UDP-GlcNAc) of dolichyl-linked oligosaccharide synthesis.

Identifier: GO:0043541
Parent terms: is a transferase complex, transferring phosphorus-containing groups; is a membrane protein complex; is a endoplasmic reticulum protein-containing complex; part of endoplasmic reticulum membrane
Aspect: cellular component
Evidence codes: IBA biological aspect of ancestor; IEA electronic annotation; ISO sequence orthology; ISS sequence or structural similarity

Genes annotated directly (8):
- Alg13 (ALG13, UDP-N-acetylglucosaminyltransferase subunit): part of, ISS; ISO
- Alg14 (ALG14, UDP-N-acetylglucosaminyltransferase subunit): part of, ISS; IBA; ISO
- Ext1 (exostosin glycosyltransferase 1): part of, IEA; ISO
- Ext2 (exostosin glycosyltransferase 2): part of, IEA; ISO
- Has1 (hyaluronan synthase 1): part of, ISO
- Has2 (hyaluronan synthase 2): part of, IEA; ISO
- Has3 (hyaluronan synthase 3): part of, ISO
- Ugt3a1 (UDP glycosyltransferase family 3 member A1): part of, IBA; ISO

Shown not to apply (1):
- Alg13 : part of, ISO
